DACH1 (dachshund family transcription factor 1)
Homo sapiens, ChEA3 tissue library, osteoblast

Content: genes co-expressed with the factor in samples of this tissue

Co-expressed genes (300):
LIN28B, NES, ELSPBP1, TMEM229A, IGFBPL1, JPH1, HMX1, CHRNA1, GZMB, NNAT, GALNT13, PAGE2, ALPK3, MPO, LBX1, ARPP21, ACTA1, MYOG, NKAIN4, LHX6, AMH, L1CAM, MYL1, WNT3A, MSTN,
XIRP2, FOXD3, MAGEB6, POU4F1, RP6-24A23.6, ELAVL2, BMP7, FNDC5, MYBPC1, GPR179, CDX2, AC006022.4, AF238380.8, FAM166AP1, FGF4, FIGLA, IL6RP1, MS4A13, OR7E83P, RP11-230C9.1, RP5-1100H13.3, RP5-831C21.1, SPIC, TRIM49D1, YY1P1,
NOP56P2, RP11-320N7.1, PAX7, MYH7, KCNQ2, ACTC1, CHRND, OR10R3P, TNNI1, IRS4, MYMK, SHD, MYF5, GATA5, XAGE1A, ARHGAP4, AC006548.26, AC073464.11, AP000362.1, CASP1P1, CH17-60O17.1, CH17-60O17.4, CTD-2272G21.1, CTD-2526L21.2, CTD-2587H24.4,
CTD-2651B20.2, DUX4L10, DUX4L11, DUX4L14, DUX4L15, ENSAP3, FAM8A3P, FGFR1OP2P1, GKN3P, HBZ, HMGB1P29, IGHV3-79, IGLV3-29, IGLV7-46, KRTAP8-2P, LA16C-349E11.1, MGAT2P1, MRPL50P1, MTCO2P4, MYCLP2, NCOR1P3, OR8S21P, PPP1R2P5, RP11-1149M3.2, RP11-130N24.2,
RP11-16F15.4, RP11-179A10.3, RP11-197B12.1, RP11-294C11.11, RP11-300I6.5, RP11-366M4.14, RP11-432M8.19, RP11-544M22.3, RP11-636N17.1, RP11-983G14.2, RP4-607J2.1, RPP40P2, SSR1P2, TRBV12-2, TRIM43CP, UGT1A5, USP17L12, USP17L21, VDAC1P12, VN1R91P, CYP4F32P, GAGE12C, GAGE12D, IGHV3-42, MAGEB2,
PPP1R26P3, RP1-66C13.4, RP11-294C11.3, RP11-408E5.4, RPL7P3, TRIM51BP, UNCX, GABRA3, MYOD1, VGLL2, C6orf15, PRRT4, SFRP5, TAC3, FITM1, F13A1, MEPE, UTF1, SAGE1, RP1-302G2.5, BPIFA1, RAPSN, CAV3, KCNH2, CIR1P2,
WT1, SMYD1, NCAPGP2, POU3F2, LHX1, BECN2, ADGRA1, NPY5R, CDH15, MYCL, GATA3, EPHA7, DUX4L13, GH2, IGHVII-65-1, PRAME, NKX2-1, UTS2R, MYO18B, MYL2, DUSP9, CD37, ASB5, IGF2BP1, GATA4,
VSIG2, MSI2, BEND4, OR2W3, ELMOD1, SFTA3, TNNT2, SOX8, AVPR2, KLHL41, KCNN3, RBM24, NRAP, DUSP13B, HOXB8, NGFR, SP9, MNX1, TCF15, MAGEA4, MAGEA2, MYL11, MAPK15, HOXB6, NKX2-4,
ARL14EPL, CBFA2T3, TNFRSF13C, HOXB5, CKM, TNNC1, RP11-775A1.2, RP11-723C11.2, MAGEA1, NELL2, HS3ST5, CAMKV, KLHL40, CT45A10, RP11-392E22.9, ACTB, SBK2, TRIM58, MYBPH, GABRQ, MMP9, KLK8, MYO3A, LRRC17, VASH2,
RBFOX1, PAGE5, MGAT5B, CRACD, RP11-551L14.8, SOX21, SGCA, KCNJ4, PRR35, FLT4, SLC6A16, TBX20, HOXB9, PRDM13, MB, HOXB3, C19orf33, CHRNG, C1orf226, NKX3-2, MYF6, PRF1, GPC2, NPY, MEIS2,
PLPPR3, SMARCA5, KCNQ4, GATM, SLAIN1, ZBED10P, PITX3, ILF3, FAM163B, EN2, CHRNA4, RASGRF1, DLL1, RP11-392E22.5, ADGRG6, HOOK1, GNAZ, MEX3A, TMEM108, AC079987.2, RP13-26D14.2, GAGE12J, FCER1A, WSCD1, LYPD6,
TESC, WNK2, COX6A2, TRGV2, RP5-862P8.2, COBL, FGFR4, IGLV11-55, MEGF10, PDX1, MSGN1, SPANXD, TRIM55, FXYD6, CYP4F22, FRMPD1, IGKV1OR-2, COL25A1, LTK, FEV, VWDE, AC144838.2, OR4K3, OR5D3, RP11-261B23.2
